Organism: Pseudomonas aeruginosa PAO1
Source: Gene Ontology annotations
Aspect: biological process
Evidence codes: IDA direct assay; IMP mutant phenotype

Genes annotated directly (11):
- dgcA (dimethylglycine catabolism protein DgcA): involved in, IMP PMID:17951379
- dgcB (dimethylglycine catabolism protein DgcB): involved in, IMP PMID:17951379
- gbcA (protein GbcA): involved in, IMP PMID:17951379
- gbcB (protein GbcB): involved in, IMP PMID:17951379
- gbdR (protein GbdR): involved in, IMP PMID:17951379
- PA3236 (glycine betaine-binding protein): involved in, IMP PMID:19919675
- PA5376 (ABC transporter ATP-binding protein): involved in, IDA PMID:19919675
- PA5377 (ABC transporter permease): involved in, IDA PMID:19919675
- PA5378 (hypothetical protein): involved in, IDA PMID:19919675
- PA5396 (hypothetical protein): involved in, IMP PMID:17951379
- PA5397 (hypothetical protein): involved in, IMP PMID:17951379

GO term: glycine betaine catabolic process
The chemical reactions and pathways resulting in the breakdown of glycine betaine, N-trimethylglycine.
Identifier: GO:0031457
Synonyms: glycine betaine breakdown; glycine betaine catabolism; glycine betaine degradation; N-trimethylglycine catabolic process; N-trimethylglycine catabolism
Parent terms: is a amino-acid betaine catabolic process
